# aspartic-type endopeptidase activity

Organism: Drosophila melanogaster
Source: Gene Ontology annotations
Aspect: molecular function
Evidence codes: IBA biological aspect of ancestor; IDA direct assay; IEA electronic annotation

Catalysis of the hydrolysis of internal, alpha-peptide bonds in a polypeptide chain by a mechanism in which a water molecule bound by the side chains of aspartic residues at the active center acts as a nucleophile.

Genes annotated directly (2):
- Bace (beta-site APP-cleaving enzyme): enables, IDA (has input Appl) PMID:19049874; IEA; IBA
- Psn (Presenilin): enables, IEA

Genes annotated directly: enables, IEA; IBA (13):
cathD, CG10104, CG17134, CG17283, CG31661, CG31926, CG31928, CG33128, CG5860, CG5863, CG6508, Pgcl, rngo

Further genes annotated to more specific terms (2):
SppL, Spp

Identifier: GO:0004190
Synonyms: aspartic endopeptidase activity
Parent terms: is a endopeptidase activity; is a aspartic-type peptidase activity
Child terms with annotated genes: aspartic endopeptidase activity, intramembrane cleaving (3)
